congenital dyserythropoietic anemia
Drosophila melanogaster, Alliance of Genome Resources disease annotations

A congenital hemolytic anemia characterized by ineffective erythropoiesis, and resulting from a decrease in the number of red blood cells (RBCs) in the body and a less than normal quantity of hemoglobin in the blood.

Identifier: DOID:1338
Synonyms: Congenital Dyserythropoietic Anemias; congenital dyshaematopoietic anaemia
Parent terms: is a congenital hemolytic anemia
Child terms with annotated genes: congenital dyserythropoietic anemia type IIIb (2); Majeed syndrome (1); congenital dyserythropoietic anemia type I (2); congenital dyserythropoietic anemia type IIIa (1); congenital dyserythropoietic anemia type II (1)
Evidence codes: IEA electronic annotation

Associated genes (3):
- alpha-Man-IIa (alpha-Mannosidase class II a): implicated via orthology, IEA based on Man2a1 (Mmu)
- dia (diaphanous): implicated via orthology, IEA based on Diaph3 (Mmu)
- dlt (discs lost): implicated via orthology, IEA based on CDAN1 (Hsa)

Further genes annotated to more specific terms (6):
CG12713, Sec23, pav, tum, Lpin, RacGAP84C
